# menarche (GO:0042696)

Organism: Mus musculus
Source: miEAA, GO Annotations indirect mature

microRNAs (1):
mmu-miR-5110
